Organism: Homo sapiens
Source: Enrichr library Azimuth Cell Types 2021
Set type: marker genes of a cell type
Resource: https://azimuth.hubmapconsortium.org/

Genes (10):
- ALK (ALK receptor tyrosine kinase)
- CDH23 (cadherin related 23)
- SP8 (Sp8 transcription factor)
- MYO16 (myosin XVI)
- PAX6-AS1 (PAX6 antisense RNA 1)
- NXPH1 (neurexophilin 1)
- NTF3 (neurotrophin 3)
- TGFBR2 (transforming growth factor beta receptor 2)
- SPHKAP (SPHK1 interactor, AKAP domain containing)
- LAMP5 (lysosome associated membrane protein 5)

Set: Lamp5+ GABAergic Neuron 4 CL0000617
